# PD118933

Organism: Homo sapiens
Source: Probes & Drugs

Targets (4):
- SMN1 (survival of motor neuron 1, telomeric): biochemical pActivity 5.05
- KDM4E (lysine demethylase 4E): biochemical pActivity 4.6
- TP53 (tumor protein p53): biochemical pActivity 4.9
- CYP3A4 (cytochrome P450 family 3 subfamily A member 4): biochemical pActivity 4.5
